Organism: Homo sapiens
Source: Alliance of Genome Resources disease annotations
Evidence codes: IAGP association of genotype and phenotype; IEA electronic annotation

Associated genes (5):
- CDK18 (cyclin dependent kinase 18): implicated via orthology, IEA based on PHO85 (Sce)
- CDK17 (cyclin dependent kinase 17): implicated via orthology, IEA based on PHO85 (Sce)
- CDK15 (cyclin dependent kinase 15): implicated via orthology, IEA based on PHO85 (Sce)
- CDK5 (cyclin dependent kinase 5): implicated via orthology, IEA based on PHO85 (Sce) | implicated, IAGP
- CDK14 (cyclin dependent kinase 14): implicated via orthology, IEA based on PHO85 (Sce)

Disease: lissencephaly 7 with cerebellar hypoplasia
A lissencephaly characterized by lack of psychomotor development, facial dysmorphism, arthrogryposis, and early-onset intractable seizures resulting in death in infancy that has material basis in homozygous or compound heterozygous mutation in the CDK5 gene on chromosome 7q36.1.
Identifier: DOID:0112231
Synonyms: CDK5-RELATED CONDITION; LIS7
Parent terms: is a lissencephaly; is a autosomal recessive disease; is a cerebellar hypoplasia
